Organism: Mus musculus
Source: Alliance of Genome Resources curated wild-type expression
Aspect: anatomical structure

Genes expressed here (2):
- Sephs2 (selenophosphate synthetase 2): (TS28, northern) PMID:8986768
- Siae (sialic acid acetylesterase): (TS28, northern) PMID:8662838

Structure: abdominal fat pad
Identifier: EMAPA:36499
Parent terms: is a fat pad
